Organism: Mus musculus
Source: Enrichr library MGI Mammalian Phenotype Level 4 2024
Set type: genes associated with a phenotype
Resource: http://www.informatics.jax.org/

Genes (34):
Amot, Angptl4, Ankrd17, Bcas3, C1galt1, Cbfb, Cdk13, Cdsn, Col15a1, Dll4, Eng, Fbln1, Foxm1, Hsd17b7, Il6, Itgb8, Jmjd8, Lama4, Lif, Lpl, Meis1, Nid1, P4ha1, Pdgfb, Plvap,
Psen1, Ptger4, Snx13, Tab1, Unc5b, Vegfa, Vezf1, Wasf2, Zmiz1

Gene list: Abnormal Capillary Morphology MP:0003658
